Set: ZSCAN20 human tf ARCHS4 coexpression
Species: Homo sapiens
Database: Enrichr library ARCHS4 TFs Coexp
Set type: genes whose expression correlates most with the named gene across public RNA-seq samples
Resource: http://amp.pharm.mssm.edu/archs4

Genes (299):
AC004987.9, AC079150.2, ACSBG2, ACTG1P17, ACTL7A, ACTL7B, ADAMTS17, ADM5, AGAP10P, AGAP13P, AGAP4, AKAP3, AKAP4, AKNAD1, ALMS1, ANTXRL, ATXN3L, AXDND1, BACE1, BARHL2, BPIFA3, BRF2, C10orf120, C10orf62, C11orf42,
C16orf78, C16orf82, C1orf94, C20orf173, C21orf140, C2orf78, C3orf22, C4orf51, CABP7, CABS1, CALR3, CAPZA3, CCDC116, CCDC187, CCDC188, CCDC196, CCDC54, CCDC63, CEP152, CFAP144P1, CFAP91, CFAP99, CHCHD4, COX8C, CPAP,
CRISP2, CST13P, CTA-246H3.8, CTAGE1, CTB-134H23.2, CTC-441N14.4, CTD-2006C1.13, CTD-2008P7.6, CUBNP3, CXorf51B, CYP11B1, DCDC2C, DGKA, DNAAF3, DNAJB7, DNAJC4, DRICH1, DUSP21, EIF4BP8, ELOF1, ENPP6, EQTN, ERICH2, EVX2, FAAP20,
FAM153A, FAM186A, FAM187B, FAM209A, FAM209B, FAM90A1, FAM90A11, FAN1, FBXO24, FBXO39, FER1L5, FNDC8, FSCB, GALNTL5, GARIN2, GARIN3, GARIN5A, GARIN5B, GARIN6, GIGYF2, GOLGA6A, GOLGA6B, GOLGA6C, GOLGA6D, GOLGA6L4,
GOLGA6L9, GOLGA8F, GOLGA8G, GOLGA8O, GOLGA8T, GOLGA8UP, GPAT4, GPR179, GPR18, GTF2H2, GTF2IP12, GTF2IP20, GTSF1L, GXYLT1P4, H1-9P, HCN4, HMGB4, HSFY1, HSFY1P1, HSFY2, HSP90AB2P, ISG20L2, KCNA6, KIF2B, KRT16P2,
KRT33A, LELP1, LHX2, LPIN1, LRRC37A11P, LRRC37A12P, LRRC37A16P, LRRC37A17P, LRRC37A3, LRRC37A6P, LRRC37A9P, LRRC74A, LRTM3, MARCHF3, MEIOC, MORC1, MROH2B, MS4A14, MS4A6E, NCMAP, NEFHP1, NEU3, NLGN1, NOC2LP2, NPIPB15,
NPIPB4, NPIPB6, NPIPB7, NSUN4, ODF1, OR11H7, OR11K1P, OR2H1, OR7E101P, OR7E156P, OSBPL2, OTOG, PIAS2, POLR1HASP, POTED, PPP1R2C, PRM1, PRM2, PRM3, PRR30, PRSS37, PRSS58, PSG10P, RAD21L1, RASGEF1A,
RFPL3S, RFX4, RGPD3, RGS22, RNASE11, RNASEH1P2, RNF133, RNF148, RNF151, RNF185, RNF20, RP1-97D16.1, RP11-1023L17.2, RP11-104H15.12, RP11-1109M24.13, RP11-114H24.2, RP11-12A20.6, RP11-1379J22.7, RP11-175P13.3, RP11-244K5.6, RP11-249L12.1, RP11-266L9.3, RP11-353N4.5, RP11-360D2.1, RP11-384K6.6,
RP11-402G3.5, RP11-403F21.4, RP11-432M8.5, RP11-457D20.2, RP11-486O13.5, RP11-526D8.7, RP11-527L4.9, RP11-543B16.1, RP11-566K19.5, RP11-57C19.6, RP11-632K20.6, RP11-726G1.1, RP11-727F15.14, RP11-798K23.3, RP11-823P9.3, RP11-848G14.5, RP11-91K8.4, RP11-98J23.1, RP13-254B10.1, RP4-631H13.5, RP5-860F19.8, RPL17P43, RPS6P21, RSPH10B2, SAMD15,
SAMM50, SEPTIN4, SHF, SLC35G6, SLIT1, SMCP, SMG9, SNHG33, SOX30, SPACA4, SPANXN1, SPANXN2, SPANXN4, SPANXN5, SPATA12, SPATA3, SPATA31A1, SPATA31A3, SPATA31A5, SPATA31A6, SPATA31C1, SPATA31C2, SPATA31D1, SPATA31D3, SPATA31D4,
SPATA31D5P, SPATA31F1, SPATA31F2P, SPATA32, SPEM1, SPEM2, SPPL2C, SPZ1, SRRM3, SSMEM1, SSUH2, ST6GALNAC2, STPG3, TAC4, TBATA, TBC1D26, TBC1D28, TBC1D29P, TBC1D3F, TBC1D3G, TCP10L, TEX38, TEX44, TEX55, TEX56P,
TMCO2, TMCO5B, TMEM31, TNP1, TNP2, TPD52L3, TPPP2, TRIM17, TRIM42, TRMT5, TSSK1B, TSSK2, TSSK6, TTLL8, TXNDC2, U51561.1, UBE2U, UBQLN3, UBQLNL, UBXN8, UGT1A5, USP6, ZNF605, ZNF804A
